Compound: PD168462
Species: Homo sapiens
Database: Probes & Drugs

Targets (4):
- BCHE (butyrylcholinesterase): covalent; biochemical pActivity 4.85
- MAOA (monoamine oxidase A): biochemical pActivity 4.41
- MAOB (monoamine oxidase B): biochemical pActivity 4.78
- ACHE (acetylcholinesterase (Yt blood group)): biochemical pActivity 4.63
